Organism: Sus scrofa
Source: miEAA, miRBase Seed family mature

microRNAs (1):
- ssc-miR-7143-5p

microRNA set: AGCUCAG
